Organism: Macaca mulatta
Source: Gene Ontology annotations
Aspect: biological process
Evidence codes: IEA electronic annotation

Genes annotated directly (1):
- MESP1 (mesoderm posterior bHLH transcription factor 1): involved in, IEA

GO term: negative regulation of endodermal cell fate specification
Any process that restricts, stops or prevents a cell from specifying into an endoderm cell.
Identifier: GO:0042664
Synonyms: down regulation of endodermal cell fate specification; down-regulation of endodermal cell fate specification; downregulation of endodermal cell fate specification; negative regulation of endoderm cell fate specification; suppression of endoderm cell fate; suppression of endodermal cell fate
Parent terms: is a negative regulation of cell fate specification; is a regulation of endodermal cell fate specification; is a negative regulation of endodermal cell differentiation
Regulates: negatively regulates endodermal cell fate specification
